# Yaba monkey tumor virus ankyrin repeat protein

Organism: Homo sapiens
Source: Enrichr library Virus-Host PPI P-HIPSTer 2020
Set type: human proteins that interact, or are predicted to interact, with a virus or viral protein
Resource: http://phipster.org/

Genes (638):
A6NKZ8, A8MQB9, A8MYG8, ABHD17B, ABLIM2, ABTB1, ABTB2, ABTB3, ACAP1, ACAP2, ACAP3, ACBD6, ACVR1C, ADAP1, AGAP1, AGAP11, AGAP2, AGAP3, AGAP4, AGAP5, AGAP6, AGAP7P, AHCY, AKAP13, AKT1,
AKT3, ANK1, ANK2, ANK3, ANKAR, ANKDD1A, ANKDD1B, ANKEF1, ANKFN1, ANKFY1, ANKHD1, ANKIB1, ANKK1, ANKLE1, ANKLE2, ANKMY1, ANKMY2, ANKRA2, ANKRD1, ANKRD10, ANKRD11, ANKRD12, ANKRD13A, ANKRD13B, ANKRD13C,
ANKRD16, ANKRD17, ANKRD18A, ANKRD18B, ANKRD19P, ANKRD2, ANKRD20A1, ANKRD20A2P, ANKRD20A3P, ANKRD20A4P, ANKRD20A5P, ANKRD20A8P, ANKRD22, ANKRD23, ANKRD24, ANKRD26, ANKRD26P1, ANKRD27, ANKRD28, ANKRD29, ANKRD30A, ANKRD30B, ANKRD30BL, ANKRD31, ANKRD33,
ANKRD33B, ANKRD34A, ANKRD34B, ANKRD34C, ANKRD35, ANKRD36, ANKRD36B, ANKRD36C, ANKRD37, ANKRD39, ANKRD40, ANKRD42, ANKRD44, ANKRD45, ANKRD46, ANKRD49, ANKRD50, ANKRD52, ANKRD53, ANKRD54, ANKRD55, ANKRD6, ANKRD60, ANKRD61, ANKRD62,
ANKRD63, ANKRD65, ANKRD66, ANKRD7, ANKRD9, ANKS1A, ANKS1B, ANKS3, ANKS4B, ANKS6, ANKZF1, AP2A1, APP, ARAP1, ARHGEF28, ARX, ASAP1, ASAP2, ASAP3, ASB1, ASB10, ASB11, ASB12, ASB13, ASB14,
ASB15, ASB16, ASB18, ASB2, ASB3, ASB4, ASB5, ASB6, ASB7, ASB8, ASB9, ASPG, ASZ1, AURKA, AURKC, BAG3, BANK1, BARD1, BCL3, BCOR, BCORL1, BMPR2, BRCA1, BRSK1, BRSK2,
CALM1, CAMK1D, CAMK2B, CAMKK1, CAMKV, CAMTA1, CAMTA2, CAPZA1, CAPZA2, CASKIN1, CASKIN2, CASP1, CASP10, CASP12, CASP14, CASP2, CASP3, CASP4, CASP5, CASP7, CASP8, CASP9, CBL, CCDC144A, CCDC144BP,
CCDC144CP, CCDC87, CDC42BPG, CDK1, CDK10, CDK11A, CDK11B, CDK13, CDK15, CDK16, CDK2, CDK20, CDK4, CDK5, CDK6, CDK9, CDKL1, CDKL3, CDKL4, CDKL5, CDKN2A, CDKN2B, CDKN2C, CDKN2D, CHEK1,
CHFR, CHUK, CILK1, CLIP3, CLIP4, CLK1, CLK4, CLPB, CSNK1A1, CSNK1D, CSNK1E, CSNK2A1, CSNK2A2, CSNK2A3, CTNNB1, CTTNBP2, CUL3, DAPK1, DAPK3, DCLK1, DCLK3, DDR2, DGKI, DGKZ, DMPK,
DST, DYRK1A, DYRK1B, DYRK2, DYRK3, DYRK4, DZANK1, EGFR, EHF, EHMT1, EHMT2, ELK3, ELK4, EMB, EP300, ERBB2, ERBB3, ERBB4, ERF, ERG, ERN2, ESPN, ESPNL, ESR1, ETS1,
ETS2, ETV4, ETV5, EZR, FANK1, FEM1A, FEM1B, FEM1C, FEV, FHL2, FN1, FYN, GABPA, GABPB1, GABPB2, GATA6, GIT1, GIT2, GLS, GLS2, GPANK1, GRB2, GRK1, GRK2, GRK4,
GRK5, GSK3A, GSK3B, HACE1, HECTD1, HIPK1, HIPK2, HIPK4, HSPA4, HSPA5, HSPA8, HUNK, IBTK, IGF1R, IKBKB, IKBKE, ILK, INVS, IRAK1, IRAK2, ISG15, ISL1, JAK1, KALRN, KANK1,
KANK2, KANK3, KANK4, KIAA1217, KIDINS220, KMT2A, KRIT1, LATS1, LCK, LHX4, LHX8, LIMD1, LIMS2, LMCD1, LMTK1, LMTK3, LMX1B, LRRK1, LRRK2, LTN1, MAK, MAP2K3, MAP2K7, MAP3K1, MAP3K13,
MAP3K19, MAP3K2, MAP3K3, MAP3K7, MAP3K8, MAP4K1, MAP4K2, MAP4K3, MAP4K5, MAPK1, MAPK10, MAPK11, MAPK13, MAPK14, MAPK15, MAPK3, MAPK4, MAPK6, MAPK7, MAPK8, MAPKAPK3, MAST1, MAST3, MAST4, MASTL,
MELK, MIB1, MIB2, MID1, MID2, MINK1, MOK, MOS, MPHOSPH8, MSN, MTHFD1, MTPN, MYLK3, MYO16, MYO3B, NEK10, NEK11, NEK2, NEK4, NEK5, NEK6, NEK8, NEK9, NFAT5, NFATC1,
NFATC3, NFKB1, NFKB2, NFKBIA, NFKBIB, NFKBID, NFKBIE, NFKBIL1, NFKBIZ, NIM1K, NLK, NOTCH1, NOTCH2, NOTCH3, NOTCH4, NPR2, NRARP, NRBP2, NTRK2, NUAK1, NUAK2, NUDT12, OBI1, OSBPL1A, OSTF1,
OTC, OXSR1, PAK1, PAK2, PAK3, PAK4, PAK5, PCGF6, PDGFRB, PDPK1, PDPK2P, PEX10, PHKG1, PHKG2, PIK3AP1, PIM2, PIM3, PKHD1, PKN2, PLA2G6, PLEC, PLK1, PLK2, PLK3, PLK4,
PLS3, PLXNA3, PML, PNCK, POTEA, POTEB, POTEB2, POTEC, POTED, POTEE, POTEF, POTEG, POTEH, POTEI, POTEJ, POTEM, PPP1CA, PPP1CB, PPP1CC, PPP1R12A, PPP1R12B, PPP1R12C, PPP1R13B, PPP1R13L, PPP1R16A,
PPP1R16B, PPP1R27, PPP2CA, PRICKLE1, PRICKLE2, PRKAA1, PRKACA, PRKACB, PRKACG, PRKCA, PRKCB, PRKCD, PRKCE, PRKCH, PRKCI, PRKCQ, PRKD2, PRKD3, PRKG1, PRKG2, PRKX, PRKY, PRPF19, PSKH1, PSKH2,
PSMC1, PSMD10, PSMD4, PTK6, PXN, Q5SRD3, Q5T2P9, RAB23, RAD23B, RAG1, RAI14, RBBP6, RBPJ, RBX1, RCOR1, REL, RELA, RELB, RFXANK, RIPK1, RIPK2, RIPK4, RNASEL, RNF10, RNF113B,
RNF135, RNF138, RNF19A, RNF5, ROR1, RPL23A, RPL24, RPS24, RPS3, RPS6KA1, RPS6KA4, RPS6KB1, RPS6KC1, RPS6KL1, RSKR, SBK2, SFN, SGK2, SHANK1, SHANK3, SKP1, SLF1, SMAP2, SNCAIP, SNRK,
SOWAHA, SOWAHB, SOWAHC, SOWAHD, SPIC, SQSTM1, SRC, SRMS, SRPK2, STAT1, STAT3, STK11, STK17A, STK17B, STK24, STK25, STK3, STK31, STK32A, STK32B, STK32C, STK33, STK35, STK36, STK38L,
STK4, STK40, STKLD1, STRADA, STX2, STYK1, SUMO1, SUMO2, TADA2A, TANC1, TANC2, TAOK3, TAP2, TARS1, TERF1, TESK2, TEX14, TNIK, TNKS, TNKS2, TNNI3K, TONSL, TP53, TP53BP2, TP53RK,
TP73, TRAF3, TRANK1, TRIB1, TRIB2, TRIM10, TRIM21, TRIM28, TRIM5, TRIM55, TRPA1, TRPC1, TRPC4, TRPC5, TRPC6, TRPC7, TRPV1, TRPV2, TRPV3, TRPV4, TRPV5, TRPV6, TSSK1B, TSSK2, TSSK3,
TSSK4, TTBK1, TUBA1A, TUBA1B, TUBA1C, TUBA3C, TUBA3E, TUBA4A, TUBA4B, TUBA8, TUBB, TUBB2A, TUBB2B, TUBB3, TUBB4A, TUBB4B, TUBB6, TUBB8, TUBE1, TUBG1, TUBG2, UACA, UBC, UBD, ULK2,
USH1G, VARS1, WTIP, YTHDC2, YWHAB, YWHAE, YWHAG, YWHAH, YWHAQ, YWHAZ, ZDHHC13, ZDHHC17, ZNF185
